Organism: Mus musculus
Source: Alliance of Genome Resources curated wild-type expression
Aspect: anatomical structure

Genes expressed here (37):
- Atp1b1 (ATPase, Na+/K+ transporting, beta 1 polypeptide): (TS23, RNA in situ)
- Tfap2b (transcription factor AP-2 beta): (TS21, RNA in situ)
- Isl1 (ISL1 transcription factor, LIM/homeodomain): (TS23, RNA in situ)
- Dsc3 (desmocollin 3): (TS21, RNA in situ)
- Ndrg2 (N-myc downstream regulated gene 2): (TS23, RNA in situ)
- Six6 (sine oculis-related homeobox 6): (TS23, RNA in situ)
- Tcf7 (transcription factor 7, T cell specific): (TS23, RNA in situ)
- Muc15 (mucin 15): (TS23, RNA in situ)
- Krt5 (keratin 5): (TS21, RNA in situ)
- Meis1 (Meis homeobox 1): (TS23, RNA in situ)
- Ctnna3 (catenin alpha 3): (TS22, immunohistochemistry) PMID:23480356
- Satb1 (special AT-rich sequence binding protein 1): (TS23, RNA in situ)
- Sostdc1 (sclerostin domain containing 1): (TS21, RNA in situ)
- Gjb2 (gap junction protein, beta 2): (TS21, RNA in situ)
- Igfbp2 (insulin-like growth factor binding protein 2): (TS21, RNA in situ)
- Nfib (nuclear factor I/B): (TS23, RNA in situ)
- Wnt7a (WNT family member 7A): (TS21, RNA in situ)
- Mrps17 (mitochondrial ribosomal protein S17): (TS23, RNA in situ)
- Gja1 (gap junction protein, alpha 1): (TS21, RNA in situ)
- Rtn4 (reticulon 4): (TS23, RNA in situ)
- Cxcl14 (C-X-C motif chemokine ligand 14): (TS21, RNA in situ)
- Pitx2 (paired-like homeodomain transcription factor 2): (TS23, RNA in situ)
- Plekhh1 (pleckstrin homology, MyTH4 and FERM domain containing H1): (TS23, RNA in situ)
- Ctnnb1 (catenin beta 1): (TS21, immunohistochemistry) PMID:23480356; (TS22, immunohistochemistry) PMID:23480356; 1 more
- Krt15 (keratin 15): (TS21, RNA in situ)
- Cdh1 (cadherin 1): (TS22, immunohistochemistry) PMID:23480356
- Gata3 (GATA binding protein 3): (TS23, RNA in situ)
- Cebpa (CCAAT/enhancer binding protein alpha): (TS23, RNA in situ)
- Rtn2 (reticulon 2 (Z-band associated protein)): (TS23, RNA in situ)
- Lef1 (lymphoid enhancer binding factor 1): (TS23, immunohistochemistry) PMID:23480356
- Ctnna1 (catenin alpha 1): (TS22, immunohistochemistry) PMID:23480356
- Ctnna2 (catenin alpha 2): (TS22, immunohistochemistry) PMID:23480356
- Usf1 (upstream transcription factor 1): (TS23, RNA in situ)
- Nr3c1 (nuclear receptor subfamily 3, group C, member 1): (TS23, RNA in situ)
- Jup (junction plakoglobin): (TS22, immunohistochemistry) PMID:23480356
- Lhx4 (LIM homeobox protein 4): (TS23, RNA in situ)
- Col17a1 (collagen, type XVII, alpha 1): (TS21, RNA in situ)

Structure: skin of male preputial swelling
Identifier: EMAPA:29223
Parent terms: is a male reproductive system epithelium; part of preputial swelling of male
